# aggresome (GO:0016235)

Organism: Mus musculus
Source: miEAA, GO Annotations indirect mature

microRNAs (76):
mmu-let-7b-5p, mmu-miR-106a-5p, mmu-miR-1187, mmu-miR-1198-5p, mmu-miR-1264-3p, mmu-miR-129-5p, mmu-miR-133a-3p, mmu-miR-149-5p, mmu-miR-150-5p, mmu-miR-15a-5p, mmu-miR-17-5p, mmu-miR-181a-5p, mmu-miR-185-5p, mmu-miR-1930-5p, mmu-miR-1958, mmu-miR-1a-3p, mmu-miR-20a-5p, mmu-miR-223-3p, mmu-miR-26a-5p, mmu-miR-27a-5p, mmu-miR-290a-5p, mmu-miR-292a-5p, mmu-miR-29a-3p, mmu-miR-29b-3p, mmu-miR-29c-3p,
mmu-miR-301b-3p, mmu-miR-3084-3p, mmu-miR-3086-5p, mmu-miR-3087-3p, mmu-miR-3093-5p, mmu-miR-30e-5p, mmu-miR-3102-3p, mmu-miR-3110-5p, mmu-miR-3113-5p, mmu-miR-324-3p, mmu-miR-329-3p, mmu-miR-340-5p, mmu-miR-3470a, mmu-miR-3471, mmu-miR-3473a, mmu-miR-34b-5p, mmu-miR-362-3p, mmu-miR-362-5p, mmu-miR-466a-5p, mmu-miR-466b-3p, mmu-miR-466c-3p, mmu-miR-466d-5p, mmu-miR-466e-5p, mmu-miR-466f-3p, mmu-miR-466i-3p,
mmu-miR-466i-5p, mmu-miR-466k, mmu-miR-466l-5p, mmu-miR-466m-3p, mmu-miR-466o-3p, mmu-miR-466p-3p, mmu-miR-466p-5p, mmu-miR-467f, mmu-miR-5101, mmu-miR-511-3p, mmu-miR-5125, mmu-miR-532-3p, mmu-miR-590-3p, mmu-miR-669b-5p, mmu-miR-669f-3p, mmu-miR-669h-3p, mmu-miR-669k-3p, mmu-miR-679-5p, mmu-miR-684, mmu-miR-703, mmu-miR-741-3p, mmu-miR-758-3p, mmu-miR-881-3p, mmu-miR-882, mmu-miR-9-5p,
mmu-miR-93-5p
